regulation of receptor internalization (GO:0002090)
Homo sapiens, miEAA, GO Annotations indirect mature

microRNAs (217):
hsa-miR-3135b, hsa-miR-144-3p, hsa-miR-5004-3p, hsa-miR-3924, hsa-miR-367-5p, hsa-miR-6501-5p, hsa-miR-548au-5p, hsa-miR-1252-5p, hsa-miR-124-3p, hsa-miR-363-3p, hsa-miR-216a-3p, hsa-miR-4422, hsa-miR-548aj-3p, hsa-miR-29a-3p, hsa-miR-5698, hsa-miR-5191, hsa-miR-147a, hsa-miR-6880-5p, hsa-miR-4776-3p, hsa-miR-34c-5p, hsa-miR-124-5p, hsa-miR-4687-5p, hsa-miR-152-3p, hsa-miR-548w, hsa-miR-296-3p,
hsa-miR-4261, hsa-miR-575, hsa-miR-3140-3p, hsa-miR-548h-3p, hsa-miR-4507, hsa-miR-6867-5p, hsa-miR-1282, hsa-miR-6858-3p, hsa-miR-31-5p, hsa-miR-3194-3p, hsa-miR-1911-5p, hsa-miR-6733-3p, hsa-miR-29a-5p, hsa-miR-548am-3p, hsa-miR-548am-5p, hsa-miR-5691, hsa-miR-548ad-5p, hsa-miR-516a-5p, hsa-miR-6499-3p, hsa-miR-371a-3p, hsa-miR-5583-3p, hsa-miR-4429, hsa-miR-4496, hsa-miR-3127-3p, hsa-miR-651-3p,
hsa-miR-485-3p, hsa-miR-504-3p, hsa-miR-6809-5p, hsa-miR-367-3p, hsa-miR-548ah-3p, hsa-miR-4517, hsa-miR-548l, hsa-miR-644a, hsa-miR-1-3p, hsa-miR-374b-3p, hsa-miR-142-5p, hsa-miR-615-3p, hsa-miR-142-3p, hsa-miR-3652, hsa-miR-548ae-3p, hsa-miR-548ap-5p, hsa-miR-100-5p, hsa-miR-939-5p, hsa-miR-6805-3p, hsa-miR-4423-5p, hsa-miR-320a-3p, hsa-miR-4430, hsa-miR-449a, hsa-miR-513a-5p, hsa-miR-4676-5p,
hsa-miR-6835-3p, hsa-miR-6740-5p, hsa-miR-624-5p, hsa-miR-548z, hsa-miR-548d-3p, hsa-miR-4795-3p, hsa-miR-376c-5p, hsa-miR-3177-5p, hsa-miR-16-1-3p, hsa-miR-101-3p, hsa-miR-4682, hsa-miR-6839-3p, hsa-miR-30b-5p, hsa-miR-129-2-3p, hsa-miR-3529-3p, hsa-miR-122-5p, hsa-miR-8054, hsa-miR-338-5p, hsa-miR-642b-5p, hsa-miR-548ab, hsa-miR-27a-3p, hsa-miR-548as-5p, hsa-miR-1343-5p, hsa-miR-24-2-5p, hsa-miR-4686,
hsa-miR-6758-3p, hsa-miR-129-1-3p, hsa-miR-3978, hsa-miR-3154, hsa-miR-320b, hsa-miR-4738-3p, hsa-miR-30c-5p, hsa-miR-1267, hsa-miR-4704-3p, hsa-miR-26a-5p, hsa-miR-7156-5p, hsa-miR-3182, hsa-miR-548k, hsa-miR-4715-3p, hsa-miR-3651, hsa-miR-548b-5p, hsa-miR-335-5p, hsa-miR-4712-3p, hsa-miR-6756-3p, hsa-miR-548j-5p, hsa-miR-448, hsa-miR-223-5p, hsa-miR-372-3p, hsa-miR-6507-5p, hsa-miR-548ar-5p,
hsa-miR-143-5p, hsa-miR-155-5p, hsa-miR-92b-3p, hsa-miR-297, hsa-miR-92a-3p, hsa-miR-548c-3p, hsa-miR-548av-5p, hsa-miR-95-5p, hsa-miR-548aq-3p, hsa-miR-548ae-5p, hsa-miR-548x-3p, hsa-miR-153-3p, hsa-miR-324-5p, hsa-miR-106a-3p, hsa-miR-548au-3p, hsa-miR-34a-5p, hsa-miR-4433b-3p, hsa-miR-4693-3p, hsa-miR-574-5p, hsa-miR-3165, hsa-miR-4273, hsa-miR-548ay-5p, hsa-miR-567, hsa-miR-548a-5p, hsa-miR-4465,
hsa-let-7c-3p, hsa-miR-548aq-5p, hsa-miR-548t-3p, hsa-miR-548ac, hsa-miR-320c, hsa-miR-4255, hsa-miR-548ap-3p, hsa-miR-6779-3p, hsa-miR-548h-5p, hsa-miR-5002-5p, hsa-miR-511-3p, hsa-miR-5088-3p, hsa-miR-3940-5p, hsa-miR-373-3p, hsa-miR-320d, hsa-miR-32-5p, hsa-miR-548j-3p, hsa-miR-5590-3p, hsa-miR-889-3p, hsa-miR-3923, hsa-miR-4640-3p, hsa-miR-376b-5p, hsa-miR-24-1-5p, hsa-miR-548aa, hsa-miR-214-3p,
hsa-miR-2467-3p, hsa-miR-548y, hsa-miR-8071, hsa-miR-6513-3p, hsa-miR-4272, hsa-miR-182-5p, hsa-miR-8055, hsa-miR-501-5p, hsa-miR-506-3p, hsa-miR-559, hsa-miR-484, hsa-miR-548av-3p, hsa-miR-340-5p, hsa-miR-449b-5p, hsa-miR-548bb-5p, hsa-miR-744-3p, hsa-miR-128-3p, hsa-miR-548d-5p, hsa-miR-548o-5p, hsa-miR-101-5p, hsa-miR-26b-5p, hsa-miR-3064-3p, hsa-miR-548i, hsa-miR-6776-3p, hsa-miR-1237-3p,
hsa-miR-539-3p, hsa-miR-890, hsa-miR-3911, hsa-miR-548c-5p, hsa-miR-2117, hsa-miR-548bb-3p, hsa-miR-548ak, hsa-miR-1297, hsa-miR-9-5p, hsa-miR-3681-3p, hsa-miR-25-3p, hsa-miR-485-5p, hsa-miR-3616-3p, hsa-miR-493-3p, hsa-miR-2681-5p, hsa-miR-4320, hsa-miR-8077
